oblique facial clefting 1
Danio rerio, Alliance of Genome Resources disease annotations

An orofacial cleft characterized by a congenital unilateral or bilateral oculo-facial defect beginning at the upper lip lateral to the Cupid's bow, then running lateral to the nasal wing, ending at the the lower eyelid lateral to the inferior punctum that has material basis in heterozygous mutation in the SPECC1L gene on chromosome 22q11.23.

Identifier: DOID:0111706
Synonyms: OBLFC1; oblique facial clefts; Oculomaxillofacial Dysostosis; oculomaxillofacial dysplasia with oblique facial clefts; Richieri Costa Gorlin syndrome; Tessier number 4 facial cleft
Parent terms: is a orofacial cleft; is a autosomal dominant disease; is a Crouzon syndrome; is a Maxillofacial Abnormalities; is a Eye Abnormalities
Evidence codes: IEA electronic annotation

Associated genes (2):
- specc1lb (sperm antigen with calponin homology and coiled-coil domains 1-like b): implicated via orthology, IEA based on SPECC1L (Hsa)
- specc1la (sperm antigen with calponin homology and coiled-coil domains 1-like a): implicated via orthology, IEA based on SPECC1L (Hsa)
